Organism: Homo sapiens
Source: miEAA, GO Annotations indirect mature

microRNAs (8):
hsa-let-7b-5p, hsa-miR-148b-5p, hsa-miR-203a-3p, hsa-miR-3168, hsa-miR-4635, hsa-miR-526b-5p, hsa-miR-5584-3p, hsa-miR-6874-3p

microRNA set: CCA tRNA nucleotidyltransferase activity (GO:0004810)
